pyruvate import into mitochondria
Xenopus tropicalis, Gene Ontology annotations

The process in which pyruvate is transported from the cytosol into the mitochondrial matrix.

Identifier: GO:0006850
Parent terms: is a import into the mitochondrion; is a pyruvate transmembrane transport
Aspect: biological process
Evidence codes: IBA biological aspect of ancestor; IEA electronic annotation

Genes annotated directly (2):
- mpc1 (mitochondrial pyruvate carrier 1): acts upstream of or within, IEA | involved in, IBA
- mpc2 (mitochondrial pyruvate carrier 2): acts upstream of or within, IEA
